Organism: Xenopus tropicalis
Source: Alliance of Genome Resources disease annotations
Evidence codes: IEA electronic annotation

Associated genes (1):
- mhc2-dab (major histocompatibility complex, class II, DA beta): implicated via orthology, IEA based on HLA-DQB1 (Hsa)

Further genes annotated to more specific terms (10):
apcs.2 apcs.3 crp.1 crp.2 il1r1 LOC100485927 lpin2 pstpip2 rela tlr2

Disease: osteomyelitis
A bone inflammation disease that has material basis in infection located in bone or located in bone marrow.
Identifier: DOID:1019
Synonyms: osteomyelitides
Parent terms: is a bacterial infectious disease; is a fungal infectious disease; is a bone inflammation disease; is a Inflammation; is a Infectious Bone Diseases
Child terms with annotated genes: mastoiditis (7); chronic recurrent multifocal osteomyelitis (3)
